# LONAFARNIB

Organism: Homo sapiens
Source: Harmonizome dataset DGIdb Drug Targets 2026
Set type: drug
Association: protein-drug associations by data aggregation and curation
Measurement: association by data aggregation

Genes (10):
- ZMPSTE24 (zinc metallopeptidase STE24)
- LMNA (lamin A/C)
- FNTB (farnesyltransferase, CAAX box, subunit beta)
- FNTA (farnesyltransferase, CAAX box, subunit alpha)
- BIRC5 (baculoviral IAP repeat containing 5)
- HRAS (HRas proto-oncogene, GTPase)
- ABCB1 (ATP binding cassette subfamily B member 1)
- KRAS (KRas proto-oncogene, GTPase)
- NRAS (NRAS proto-oncogene, GTPase)
- CYP3A4 (cytochrome P450 family 3 subfamily A member 4)

Link: https://dgidb.org/results?searchType=drug&searchTerms=LONAFARNIB
